Set: multicentric
Species: Homo sapiens
Database: Harmonizome dataset GeneRIF Biological Term Annotations
Set type: biological term
Association: gene-biological term associations from literature-supported statements describing functions of genes
Measurement: association by literature curation

Genes (9):
CD34, EGFR, ID1, MKI67, MMP2, MTOR, TLR4, TOM1L1, TP53
